GO term: transcription factor AP-1 complex
Species: Bos taurus
Database: Gene Ontology annotations
Description: A heterodimeric transcription factor complex composed of proteins from the c-Fos, c-Jun, activating transcription factor (ATF) or JDP families. The subunits contain a basic leucine zipper (bZIP) domain that is essential for dimerization and DNA binding. Jun-Fos heterodimers bind preferentially to a heptamer consensus sequence (TPA responsive element (TRE)), whereas Jun-ATF dimers bind the cyclic AMP responsive element (CRE) to regulate transcription of target genes.
Identifier: GO:0035976
Synonyms: Activating protein 1 complex; AP-1 complex; AP1 complex; transcription factor AP1 complex
Parent terms: is a RNA polymerase II transcription regulator complex
Aspect: cellular component
Evidence codes: IEA electronic annotation

Genes annotated directly: part of, IEA (5):
- FOS (Fos proto-oncogene, AP-1 transcription factor subunit)
- FOSL2 (FOS like 2, AP-1 transcription factor subunit)
- JUN (Jun proto-oncogene, AP-1 transcription factor subunit)
- JUNB (JunB proto-oncogene, AP-1 transcription factor subunit)
- JUND (JunD proto-oncogene, AP-1 transcription factor subunit)
